microRNA set: small protein activating enzyme binding (GO:0044388)
Species: Homo sapiens
Database: miEAA, GO Annotations indirect mature

microRNAs (187):
hsa-let-7a-5p, hsa-let-7b-5p, hsa-let-7c-5p, hsa-let-7d-5p, hsa-let-7e-5p, hsa-let-7f-5p, hsa-let-7g-5p, hsa-let-7i-5p, hsa-miR-1-3p, hsa-miR-100-5p, hsa-miR-103b, hsa-miR-106a-3p, hsa-miR-1207-5p, hsa-miR-122-5p, hsa-miR-1229-3p, hsa-miR-1249-5p, hsa-miR-125a-3p, hsa-miR-1275, hsa-miR-129-1-3p, hsa-miR-129-2-3p, hsa-miR-1296-3p, hsa-miR-1321, hsa-miR-133a-3p, hsa-miR-1343-5p, hsa-miR-135b-3p,
hsa-miR-149-3p, hsa-miR-151a-3p, hsa-miR-155-5p, hsa-miR-181a-5p, hsa-miR-188-5p, hsa-miR-194-3p, hsa-miR-195-3p, hsa-miR-197-3p, hsa-miR-200c-3p, hsa-miR-202-3p, hsa-miR-203a-3p, hsa-miR-203a-5p, hsa-miR-205-3p, hsa-miR-211-3p, hsa-miR-214-3p, hsa-miR-222-3p, hsa-miR-24-3p, hsa-miR-26a-5p, hsa-miR-26b-5p, hsa-miR-299-5p, hsa-miR-3074-3p, hsa-miR-30a-3p, hsa-miR-30a-5p, hsa-miR-30b-5p, hsa-miR-30c-5p,
hsa-miR-30d-3p, hsa-miR-30d-5p, hsa-miR-30e-3p, hsa-miR-30e-5p, hsa-miR-3150a-3p, hsa-miR-3153, hsa-miR-3154, hsa-miR-3175, hsa-miR-3179, hsa-miR-324-3p, hsa-miR-324-5p, hsa-miR-330-5p, hsa-miR-34a-5p, hsa-miR-3606-3p, hsa-miR-361-3p, hsa-miR-3651, hsa-miR-3674, hsa-miR-3688-3p, hsa-miR-383-3p, hsa-miR-3929, hsa-miR-3934-5p, hsa-miR-4266, hsa-miR-4276, hsa-miR-4284, hsa-miR-431-3p,
hsa-miR-4424, hsa-miR-4426, hsa-miR-4434, hsa-miR-4438, hsa-miR-4447, hsa-miR-4450, hsa-miR-4458, hsa-miR-4472, hsa-miR-4474-5p, hsa-miR-4478, hsa-miR-4481, hsa-miR-4500, hsa-miR-4510, hsa-miR-4516, hsa-miR-4525, hsa-miR-4534, hsa-miR-4647, hsa-miR-4662b, hsa-miR-4665-5p, hsa-miR-4677-3p, hsa-miR-4679, hsa-miR-4687-5p, hsa-miR-4695-5p, hsa-miR-4707-3p, hsa-miR-4716-3p,
hsa-miR-4716-5p, hsa-miR-4723-5p, hsa-miR-4728-5p, hsa-miR-4736, hsa-miR-4739, hsa-miR-4745-5p, hsa-miR-4756-5p, hsa-miR-4763-3p, hsa-miR-4779, hsa-miR-484, hsa-miR-491-5p, hsa-miR-5010-5p, hsa-miR-504-3p, hsa-miR-5093, hsa-miR-513a-3p, hsa-miR-513c-3p, hsa-miR-552-3p, hsa-miR-5585-3p, hsa-miR-5680, hsa-miR-5681a, hsa-miR-5693, hsa-miR-5698, hsa-miR-5700, hsa-miR-5703, hsa-miR-603,
hsa-miR-6076, hsa-miR-6127, hsa-miR-6129, hsa-miR-6130, hsa-miR-6133, hsa-miR-615-3p, hsa-miR-624-5p, hsa-miR-625-5p, hsa-miR-651-5p, hsa-miR-6514-5p, hsa-miR-652-3p, hsa-miR-654-3p, hsa-miR-6731-5p, hsa-miR-6733-5p, hsa-miR-6739-5p, hsa-miR-6756-5p, hsa-miR-6757-3p, hsa-miR-6763-5p, hsa-miR-6766-5p, hsa-miR-6770-5p, hsa-miR-6779-3p, hsa-miR-6782-5p, hsa-miR-6785-5p, hsa-miR-6789-3p, hsa-miR-6794-5p,
hsa-miR-6795-5p, hsa-miR-6797-3p, hsa-miR-6797-5p, hsa-miR-6804-5p, hsa-miR-6806-5p, hsa-miR-6816-3p, hsa-miR-6825-5p, hsa-miR-6843-3p, hsa-miR-6848-3p, hsa-miR-6857-5p, hsa-miR-6868-5p, hsa-miR-6870-5p, hsa-miR-6873-5p, hsa-miR-6878-5p, hsa-miR-6883-5p, hsa-miR-6887-5p, hsa-miR-7108-3p, hsa-miR-7111-5p, hsa-miR-7150, hsa-miR-764, hsa-miR-7845-5p, hsa-miR-7976, hsa-miR-7977, hsa-miR-8068, hsa-miR-8076,
hsa-miR-8082, hsa-miR-8085, hsa-miR-877-3p, hsa-miR-9-5p, hsa-miR-92a-2-5p, hsa-miR-92a-3p, hsa-miR-92b-3p, hsa-miR-93-3p, hsa-miR-939-5p, hsa-miR-941, hsa-miR-98-5p, hsa-miR-99a-5p
